# organelle subcompartment

Organism: Sus scrofa
Source: Gene Ontology annotations
Aspect: cellular component
Further genes annotated only to more specific terms: 1141
Evidence codes: IEA electronic annotation

A compartment that consists of a lumen and an enclosing membrane, and is part of an organelle.

Genes annotated directly (2):
- LPCAT2 (lysophosphatidylcholine acyltransferase 2): located in, IEA
- PLD1 (phospholipase D1): located in, IEA

Identifier: GO:0031984
Synonyms: suborganelle compartment
Parent terms: is a cellular anatomical structure; part of membrane-bounded organelle; part of intracellular organelle
Child terms with annotated genes: Golgi apparatus subcompartment (256); endoplasmic reticulum subcompartment (912)
